Cystic liver disease
Homo sapiens, DisGeNET, all sources

UMLS: C4551631
Class: Disease or Syndrome

Score 0.3 or more (2):
ALG8, ALG9

Score 0.1 to 0.3 (15):
RPGRIP1L, B9D1, WDPCP, TMEM216, MKS1, CEP55, RPGRIP1, CC2D2A, TMEM231, CSPP1, TCTN2, CEP290, B9D2, TMEM107, TMEM67

Score below 0.1, mostly text-mined (2):
PKHD1, FGF23
